Organism: Mus musculus
Source: miEAA, GO Annotations indirect mature

microRNAs (10):
mmu-miR-122-5p mmu-miR-17-5p mmu-miR-1896 mmu-miR-3064-5p mmu-miR-3085-3p mmu-miR-3087-3p mmu-miR-3113-5p mmu-miR-3470b mmu-miR-484 mmu-miR-5123

microRNA set: valine catabolic process (GO:0006574)
